Phenotype: absent cardiac jelly
Species: Mus musculus
Database: Mouse Genome Informatics, Mammalian Phenotype annotations of single-gene genotypes
Description: absence of the gelatinous noncellular material between the endothelial lining and the myocardial layer of the developing heart
Identifier: MP:0010655
Parent terms: is a abnormal cardiac jelly morphology

Genes whose perturbation gives this phenotype (1):
- Has2 (hyaluronan synthase 2): Has2<tm1Jam>/Has2<tm1Jam> PMID:10930438
